Organism: Mus musculus
Source: Gene Ontology annotations
Aspect: cellular component
Evidence codes: ISO sequence orthology

Genes annotated directly (2):
- Vamp7 (vesicle-associated membrane protein 7): located in, ISO
- Vamp8 (vesicle-associated membrane protein 8): located in, ISO

GO term: azurophil granule membrane
The lipid bilayer surrounding an azurophil granule, a primary lysosomal granule found in neutrophil granulocytes that contains a wide range of hydrolytic enzymes and is released into the extracellular fluid.
Identifier: GO:0035577
Synonyms: primary granule membrane
Parent terms: is a lysosomal membrane; is a secretory granule membrane; part of azurophil granule
